microRNA set: ATF4-CREB1 transcription factor complex (GO:1990589)
Species: Mus musculus
Database: miEAA, GO Annotations indirect mature

microRNAs (31):
mmu-miR-1199-5p, mmu-miR-7b-5p, mmu-miR-466q, mmu-miR-466f-3p, mmu-miR-129-1-3p, mmu-miR-7013-3p, mmu-miR-27a-5p, mmu-miR-5098, mmu-miR-340-5p, mmu-miR-380-3p, mmu-miR-3085-3p, mmu-miR-181a-5p, mmu-miR-10a-3p, mmu-miR-1195, mmu-miR-3618-3p, mmu-miR-134-5p, mmu-let-7b-5p, mmu-miR-34c-5p, mmu-miR-3064-5p, mmu-miR-199a-5p, mmu-miR-709, mmu-miR-467f, mmu-miR-7a-5p, mmu-miR-669c-3p, mmu-miR-145a-5p,
mmu-miR-3087-3p, mmu-miR-129-2-3p, mmu-miR-3089-5p, mmu-miR-9-5p, mmu-miR-323-3p, mmu-miR-466h-3p
